abnormal high-affinity glucose import
Schizosaccharomyces pombe, PomBase single-locus phenotype annotations

A cellular process phenotype observed in the vegetative growth phase of the life cycle in which high-affinity import of glucose into the cell is abnormal.

Identifier: FYPO:0004840
Synonyms: abnormal high-affinity glucose import during vegetative growth; abnormal high-affinity glucose import into cell; abnormal high-affinity glucose uptake
Parent terms: is a abnormal glucose import

Genes whose perturbation gives this phenotype (4):
- ght5 (plasma membrane high-affinity glucose/fructose:proton symporter Ght5): ght5delta (deletion, cell growth assay) PMID:25411338
- ssp1 (calcium/calmodulin-dependent (CaMKK) protein kinase Ssp1): ssp1-837 (partial_amino_acid_deletion, Not assayed or wild type, cell growth assay) PMID:25411338
- tor1 (TORC2 serine/threonine protein kinase Tor1): tor1delta (deletion, cell growth assay) PMID:25411338
- sds23 (protein sds23): sds23delta (deletion, cell growth assay) PMID:25411338
